Organism: Escherichia coli K-12
Source: Gene Ontology annotations
Aspect: molecular function
Evidence codes: IBA biological aspect of ancestor; IDA direct assay; IEA electronic annotation; IMP mutant phenotype

Genes annotated directly (5):
- gntP (fructuronate transporter): enables, IMP PMID:15516583
- lacY (lactose permease): enables, IDA PMID:7000781; IEA
- setA (sugar exporter SetA): enables, IEA; IBA
- setB (sugar exporter SetB): enables, IDA PMID:10438463; IEA; IBA
- setC (putative exporter SetC): enables, IEA; IBA

Genes annotated directly: enables, IEA (5):
fruA, frvB, frwC, kdgT, mngA

Further genes annotated to more specific terms (5):
dgoT, fucP, galP, hcaT, xylE

GO term: carbohydrate:proton symporter activity
Enables the transfer of a solute or solutes from one side of a membrane to the other according to the reaction: carbohydrate(out) + H+(out) = carbohydrate(in) + H+(in).
Identifier: GO:0005351
Synonyms: proton:sugar symporter activity; sugar:hydrogen symporter activity
Parent terms: is a carbohydrate:monoatomic cation symporter activity; is a solute:proton symporter activity
Child terms with annotated genes: hexose:proton symporter activity (2); arabinose:proton symporter activity (1); D-xylose:proton symporter activity (1); lactose:proton symporter activity (2); 2-keto-3-deoxygluconate:proton symporter activity (1); D-galactonate:proton symporter activity (1)
